Organism: Drosophila melanogaster
Source: Gene Ontology annotations
Aspect: cellular component
Evidence codes: IBA biological aspect of ancestor; IEA electronic annotation

Genes annotated directly (1):
- kat80: part of, IEA; IBA

GO term: katanin complex
A complex possessing an activity that couples ATP hydrolysis to the severing of microtubules; usually a heterodimer comprising a catalytic subunit (often 60kDa) and a regulatory subunit (often 80 kDa).
Identifier: GO:0008352
Parent terms: is a microtubule associated complex; part of microtubule organizing center
